# PEX1

Organism: Homo sapiens
Source: Harmonizome dataset Pathway Commons Protein-Protein Interactions
Set type: interacting protein
Association: protein-protein associations from low-throughput or high-throughput protein-protein interaction data
Measurement: association by data aggregation

peroxisomal biogenesis factor 1. This gene encodes a member of the AAA ATPase family, a large group of ATPases associated with diverse cellular activities. This protein is cytoplasmic but is often anchored to a peroxisomal membrane where it forms a heteromeric complex and plays a role in the import of proteins into peroxisomes and peroxisome biogenesis. Mutations in this gene have been associated with complementation group 1 peroxisomal disorders such as neonatal adrenoleukodystrophy, infantile Refsum disease, and Zellweger syndrome. Alternatively spliced transcript variants have been found for this gene. [provided by RefSeq, Sep 2013] (NCBI Entrez Gene Database, 5189)

Genes (56):
DYNC2H1, TUBG2, FAR1, TTC1, IQGAP1, GNPAT, DHRS4, CCT6A, PEX2, MAP2K2, KIF11, PEX14, PEX6, PEX26, SUMO2, ATAD1, TUBB8, TCP11L1, TUBB2B, HSD17B4, PEX10, TUBB2A, ABCD3, TUBB4A, MAX,
TUBB4B, ARHGEF2, PEX16, CCT4, LRPPRC, CCT2, TUBA1B, DYNC1H1, IQGAP2, UBC, TUBA1A, CCT7, CCT8, IMPDH2, AGPS, DNM1L, TCP1, CNOT1, TUBB3, TUBA4A, PEX13, CCT5, PEX5, DCTN1, PEX19,
TUBB6, TUBB, DNM2, PPP2R1A, PEX3, CNP

Link: http://www.ncbi.nlm.nih.gov/gene/5189
